GO term: Grb2-EGFR complex
Species: Homo sapiens
Database: Gene Ontology annotations
Description: A protein complex that contains the epidermal growth factor receptor (EGFR) and Grb2, and is involved in linking EGFR activation to the p21-Ras pathway.
Identifier: GO:0070436
Parent terms: is a plasma membrane protein complex
Aspect: cellular component
Evidence codes: IDA direct assay

Genes annotated directly (2):
- GRB2 (growth factor receptor bound protein 2): part of, IDA PMID:20086093
- TNK2 (tyrosine kinase non receptor 2): part of, IDA PMID:20086093
